Organism: Danio rerio
Source: Alliance of Genome Resources disease annotations
Evidence codes: IEA electronic annotation

Associated genes (3):
- abcc2 (ATP binding cassette subfamily C member 2): implicated via orthology, IEA based on ABCC2 (Hsa)
- hmgcra (3-hydroxy-3-methylglutaryl-CoA reductase a): implicated via orthology, IEA based on Hmgcr (Rno)
- hmgcrb (3-hydroxy-3-methylglutaryl-CoA reductase b): implicated via orthology, IEA based on Hmgcr (Rno)

Disease: drug-induced hepatitis
Liver disease lasting six months or more, caused by an adverse drug effect. The adverse effect may result from a direct toxic effect of a drug or metabolite, or an idiosyncratic response to a drug or metabolite.
Identifier: DOID:2044
Synonyms: chronic hepatitis, drug-induced; chronic hepatitis, drug-related; Drug-Induced Hepatitides; Drug-Induced Liver Injury, Chronic
Parent terms: is a Chemical and Drug Induced Liver Injury; is a Chronic Hepatitis
